Phenotype: Abnormal nasal bridge morphology
Species: Homo sapiens
Database: Human Phenotype Ontology gene annotations
Description: Abnormality of the nasal bridge, which is the saddle-shaped area that includes the nasal root and the lateral aspects of the nose. It lies between the glabella and the inferior boundary of the nasal bone, and extends laterally to the inner canthi.
Identifier: HP:0000422
Synonyms: Abnormality of the bridge of the nose; Abnormality of the nasal bridge; Abnormality of the nasal root
Parent terms: is a Abnormal nasal morphology
Child terms with annotated genes: Prominent nasal bridge (248); Wide nasal bridge (539); Narrow nasal bridge (53); Short nasal bridge (6); Depressed nasal bridge (643); Hypoplastic nasal bridge (5); Absent nasal bridge (2); Long nasal bridge (6)
Further genes annotated only to more specific terms: 1080

Genes with this phenotype in their diseases (2):
- BCKDK (branched chain keto acid dehydrogenase kinase): branched-chain keto acid dehydrogenase kinase deficiency (OMIM:614923, 2/21)
- EBP (EBP cholestenol delta-isomerase): MEND syndrome (ORPHA:401973, frequent)

Genes in whose patients this phenotype was looked for and not seen (1):
- PDGFRB : ocular pterygium-digital keloid dysplasia syndrome (OMIM:621091, 0/3)
